Organism: Homo sapiens
Source: ChEA3 tissue library, cervix
Content: genes co-expressed with the factor in samples of this tissue

Co-expressed genes (300):
HBQ1, NAT14, C2orf72, FECH, PALM3, TMEM88, NKX2-5, PPM1E, SRXN1, GLDC, CH507-236L23.2, CH507-338C24.2, DBNDD2, SAE1, KISS1R, SNCB, GRID2, PRR36, KIF5A, CACNA2D2, TP53TG3C, AC243734.1, CUX2, IGLON5, CAMKV,
TSEN34, NPPC, CDRT15P10, GPR3, RP11-436H11.1, TUBB4A, PCSK1N, MAP7D2, NLRP4, MAGEA4, RAB39B, SYT3, TUBB2B, OTOL1, KIF1A, HMX1, C2orf69P1, NF1P10, PRRT4, KLHDC8A, NF1P8, NALF2, TOX, USP44, RGS4,
KAAG1, SLC8A2, TMEM179, DCDC2, RNASEH1P1, AC133551.1, SEMA3D, GATA4, TP53TG3F, NPAS1, MRPS36P5, FAM43B, CA8, CYP26A1, PRXL2B, RAB34, SUMO1P1, RP11-364B14.3, SOX2, TINAG, TRIML1, CEND1, PHF13, CTNNA3, MMRN1,
KCNH2, HCRTR2, TP53TG3GP, CLUHP4, BEND4, PIANP, RP11-510P12.1, MYOZ2, GJA3, CRMP1, ACOT7, ZFP69B, PNMA2, TMEFF2, HMGB3P18, SOX8, GABRD, LIN28B, LKAAEAR1, SPMIP2, CACNG7, RNF128, MED15P8, MKNK2P1, BCL2L12,
EFNB3, PEX7, ZSCAN1, GP1BB, TRIM48, AC092013.1, KIF5C, KCTD17, CBLN1, SP3P, RP5-961K14.1, ALDH4A1, TBC1D3P1, TUBB3, RP11-191H23.1, RP11-129H15.1, HOXD1, RP1-186E20.1, ENTREP2, SYN1, PARD6A, RP11-404K5.1, DASS-161H22.6, ZNF280A, OR8A1,
ZNF705G, OLIG2, GS1-600G8.4, DIRAS1, SEMA3E, RP11-536C10.17, POM121L2, CCDC63, CIB2, AC145212.2, RUVBL2, PPP1R1A, RP11-178C3.8, ISYNA1, RP11-15H7.2, CD2BP2, PAX3, SCG2, PAX2, DUX4L19, DHDH, CARD18, NKAIN1, DEFB134, ZNF705CP,
LRRC73, RNASEH1P2, RP5-1033K19.2, VPS37D, XXBAC-BPG32J3.22, FKBP1B, OPRL1, RP11-673C5.1, DKKL1, ID3, AAMP, NARS1, CT476828.21, CT476828.5, CYP1D1P, CNN2, TP53TG3B, PNMA8A, CCDC92B, CCDC106, RP11-432M8.17, RP11-47A17.2, GNAT3, TMEM183AP1, B4GALNT1,
MAGEA5P, COL26A1, CMTM8, SCAMP5, CCT7P2, GNAQP1, AZIN2, DLX2, ADGRG6, TGIF2LX, CBX1, RP11-763B22.7, OLFM3, MAGEC1, CRK, HSPA1B, NR5A2, MEIOB, NEFH, GSTM3P1, RP11-262H14.5, NUCLEOLIN, SPRY1, MGARP, FOXO1B,
RP11-261B23.1, XKR8, CTD-2319I12.9, ZNF705D, NKAIN1P1, AC136612.1, DRD5P2, UBC, BARX2, LMNB2, KIRREL2, ZNF837, CITED1, CES5AP1, C17orf100, NF1P7, RP11-27I1.6, TDRP, MRPL9P1, AC104073.1, SOSTDC1, DNAJB1, ERBB4, NMS, FZD8,
C2CD4C, LRRC53, UCHL1, HTR6, INA, PARP1P2, ATXN3L, HMOX1, BP-2171C21.4, CH17-13I23.1, PRMT1, SPRED2, HABP4, NMBR, ADAM2, RP11-746M1.2, CFAP77, GPC3, MIS18A, DUSP15, CNGA4, SLC35D3, CASKIN1, FAM89B, DCAF12,
VTA1, MARCKSL1, RPE65, CT476828.20, DPP3P2, PITHD1, MRGBP, ZNF581, PNMA6A, IGHV2OR16-5, JPT1, NR2E1, LINGO1, GBX2, PTGER4P2, HSP90AA1, ARMC12, DTYMK, NT5DC2, NID1, ZC4H2, PDZD4, FEZF1, ACTG1P22, MAP6D1,
ATIC, TATDN2P3, KPTN, TTBK1, AC018755.16, PHLPP1, RP11-165D20.1, SCGB3A2, TMCC2, CBFB, MAGEA2, TCF15, ELOCP18, SLC32A1, CLIC4P3, VAX1, PSMC5, TXNL4A, PIMREG, OTX2, DSCR4, TUSC1, MLLT10P2, LYPLA2, ZFP64

Transcription factor: HES6 (hes family bHLH transcription factor 6)
